Organism: Homo sapiens
Source: ChEA3 tissue library, heart
Content: genes co-expressed with the factor in samples of this tissue

Co-expressed genes (300):
DCTN6, RAB28, GDE1, IMPA1, FRMD5, ZNF181, GASK1B, MOCS2, MSRB3, DNAJC27, CEBPZOS, MRPL35, SMIM10, CCDC91, BRMS1L, RHOQ, AP5M1, TCAIM, IGSF5, SGCB, ZNF415, RAB9B, GK, PTPN21, ARMCX3,
RBM18, LMO7, PIP5K1B, OSGEPL1, FBXL17, PPP2R5C, SLAIN2, SYNJ2BP, SNX16, ATOSA, ERAP1, SLC25A46, BIVM, MMAA, ARL8B, CUL5, ADAM23, ZNF684, PGAP4, CHN2, CCSER2, ATAD1, ZNF41, HIGD1A, ARK2N,
ARL15, OCIAD1, B3GALNT1, RNF11, AKTIP, CD58, QTMAN, UBE2Q2, RAB18, ETFRF1, PLEKHF2, CDC42EP3, FBXL3, PCGF5, OPA1, MMUT, MCCC1, DHX29, PHF10, FASTKD1, RASSF3, TMEM9B, KCTD9, ZNF615, PDSS2,
MMGT1, RMDN1, FAM220A, NIPSNAP2, PRKRA, OXR1, NKIRAS1, REEP5, LYRM2, ZNF271P, MOSMO, ARL14EP, PPP1R3D, APOOL, LYRM1, PNPLA8, BZW2, AC013461.1, LRRC49, IFTAP, ZFP3, CHIC1, MKKS, GLRB, SSPN,
LYSMD3, LMBRD1, FBXO3, PRDX3, C5orf15, ARL6IP5, LONP2, CLIC4, AGGF1, THUMPD3, NDUFA5, PLN, ARV1, DLD, RABL3, SMIM30, CFL2, GYG1, PNRC2, EHHADH, ZRANB2, ZNF25, NDUFS1, FASTKD2, COG5,
NNT, LANCL1, IKZF5, TSPAN12, LRRC39, DCUN1D2, NXPE3, CAV2, MXI1, SMIM10L1, TOMM70, PPP1R3B, GPR137B, ANXA7, CALM1, MTRF1L, COX7B, CYLD, SLC25A40, CPNE3, SMPX, PPP1CB, FSD2, SCP2, TMEM67,
ZMYND11, ATP6V1D, FAABTP, KCNJ8, TLL2, TRIM52, GINM1, RMDN2, CBR4, TRIM69, TAPT1, AK4, TERF2IP, DYRK3, CCDC85A, ABCD3, HCCS, MTRES1, MRPS35, RCHY1, NDUFB5, ZNF304, USP46, DNAJC28, RBM48,
NUDT9, FBXW11, KLHL7, PPP2R3A, SORBS2, COX20, TMEM47, WARS2, GNPDA2, NMNAT1, RRAGD, DUSP28, ECI2, COBL, PPP3CC, MRPS9, KATNAL1, PEX1, GZF1, CHMP3, OXCT1, FILIP1, POPDC3, ISCA1, DLAT,
ZNF542P, TOB1, ITSN2, PGR, STARD13, MDFIC, AMZ2, MICU2, RCOR3, PABIR1, NMD3, DPY19L4, UFL1, DIS3L, ZNF404, UMAD1, MIPEP, TUBE1, NDUFAF4, CCDC121, MEF2A, FBXO25, ERGIC2, RBL2, COMMD3,
PTGR2, CASQ2, LRRFIP1, RRN3, ZNF438, EPM2AIP1, RNF13, PLCXD3, RFK, KIFBP, RAD17, UBA3, AK3, FHOD3, ASB15, STN1, CRADD, DMAC2L, NT5DC1, ZNF248, MAPDA, ANO5, PPP2R5A, ZNF502, EPM2A,
TMEM126B, C2orf69, SBDS, TAOK3, COMMD10, GPN3, DENND1B, DPY19L2, LDAF1, GSAP, KBTBD3, CASP7, MTHFD2L, ACTR6, ABHD10, FGF1, ZNF529, ABCB4, SNX3, MINDY2, COPS4, TM2D1, PDLIM5, SMYD2, AGK,
LGALS8, FAM8A1, EIF4E3, ATE1, MRPL50, SUCLG2, MYOZ2, TMEM117, SNAPC5, IBTK, YAF2, PRKAR1A, GNPAT, ICA1, TECRL, LMOD3, VPS45, COQ9, LYRM7, QRSL1, GFM2, SOS2, NAA30, ZNF75D, MDH1

Transcription factor: JAZF1 (JAZF zinc finger 1)
